Organism: Homo sapiens
Source: Harmonizome dataset GO Biological Process Annotations 2023
Set type: biological process
Association: gene-biological process associations from curated gene annotations
Measurement: association by literature curation

Genes (12):
- CCL2 (C-C motif chemokine ligand 2)
- AZU1 (azurocidin 1)
- CCL3 (C-C motif chemokine ligand 3)
- KLF5 (KLF transcription factor 5)
- EDN2 (endothelin 2)
- SAA1 (serum amyloid A1)
- CCL5 (C-C motif chemokine ligand 5)
- SFTPD (surfactant protein D)
- LGALS3 (galectin 3)
- CXCL17 (C-X-C motif chemokine ligand 17)
- EDNRB (endothelin receptor type B)
- TAFA4 (TAFA chemokine like family member 4)

Gene list: macrophage chemotaxis
The movement of a macrophage in response to an external stimulus. (Gene Ontology, GO_0048246)
Link: http://amigo.geneontology.org/amigo/term/GO_0048246
